Organism: Mus musculus
Source: miEAA, GO Annotations indirect mature

microRNAs (27):
mmu-miR-10a-5p mmu-miR-10b-5p mmu-miR-1199-5p mmu-miR-129-1-3p mmu-miR-129-2-3p mmu-miR-17-5p mmu-miR-1896 mmu-miR-1946a mmu-miR-1946b mmu-miR-223-3p mmu-miR-24-3p mmu-miR-290a-5p mmu-miR-292a-5p mmu-miR-298-5p mmu-miR-3064-5p mmu-miR-3080-3p mmu-miR-3085-3p mmu-miR-3092-3p mmu-miR-3102-5p mmu-miR-3106-5p mmu-miR-323-5p mmu-miR-339-5p mmu-miR-511-5p mmu-miR-532-5p mmu-miR-546
mmu-miR-706 mmu-miR-709

microRNA set: UDP-N-acetylgalactosamine metabolic process (GO:0019276)
